microRNA set: membrane docking (GO:0022406)
Species: Mus musculus
Database: miEAA, GO Annotations indirect mature

microRNAs (3):
- mmu-miR-297a-5p
- mmu-miR-26a-5p
- mmu-miR-541-5p
